# HIV

Organism: Homo sapiens
Source: Enrichr library PhenGenI Association 2021
Set type: genes mapped to variants associated with a trait
Resource: https://www.ncbi.nlm.nih.gov/gap/phegeni

Genes (40):
ACTR3BP6, ADH5P4, AHCYP3, BTNL2, CCRL2, CMTM8, DEPTOR, DNAJC5B, EPHA5, GABRG1, GALNT14, GAP43, H3C2, HLA-B, HSP90AB3P, KCNMB3P1, KCNQ5, KIF4B, LTF, LTV1P1, MEPE, MICA, NUFIP1P1, PDE7A, PHACTR1,
PPIGP1, RNA5SP404, RPL19P16, RPL21P119, SAR1AP3, SCGB1D4, SCGB2A2, SPCS3, THAP12P9, TMEM182, VEGFC, WASF5P, WDR11, YBX1P3, ZFP90
